GO term: proteolysis
Species: Bos taurus
Database: Gene Ontology annotations
Description: The hydrolysis of proteins into smaller polypeptides and/or amino acids by cleavage of their peptide bonds.
Identifier: GO:0006508
Synonyms: peptidolysis
Parent terms: is a protein metabolic process
Child terms with annotated genes: protein processing (132); membrane protein proteolysis (23); self proteolysis (5)
Aspect: biological process
Evidence codes: IBA biological aspect of ancestor; IDA direct assay; IEA electronic annotation; ISS sequence or structural similarity

Genes annotated directly (12):
- UFSP2 (UFM1 specific peptidase 2): involved in, IBA; IEA
- LACTB (lactamase beta): involved in, ISS; IBA
- CPQ (carboxypeptidase Q): involved in, ISS; IBA
- PAPPA2 (pappalysin 2): involved in, IBA; IEA
- F2 (coagulation factor II, thrombin): involved in, IDA (has input UniProtKB:P02671; has input UniProtKB:P02675) PMID:12706644; IEA
- PRSS1 (cationic trypsin): involved in, IDA PMID:11944892; IDA PMID:4338; IEA; IBA
- SPRTN (SprT-like N-terminal domain): involved in, ISS; IEA
- PIP (prolactin induced protein): involved in, IBA; IEA
- SVBP (small vasohibin binding protein): involved in, ISS; IEA
- TPP1 (tripeptidyl peptidase 1): involved in, IEA; IBA; ISS
- CASP3 (caspase 3): involved in, IEA; IBA; ISS
- PLAT (plasminogen activator, tissue type): involved in, IDA (has input PR:000012867) PMID:8186264; IEA

Genes annotated directly: involved in, IEA; IBA (105):
- PAG2 (pregnancy-associated glycoprotein 2)
- ERAP1 (endoplasmic reticulum aminopeptidase 1)
- RNPEPL1 (arginyl aminopeptidase like 1)
- CTSD (cathepsin D)
- A0A3Q1LHS9
- CPO (carboxypeptidase O)
- ADAMTS18 (ADAM metallopeptidase with thrombospondin type 1 motif 18)
- CPB2 (carboxypeptidase B2)
- CELA3 (chymotrypsin like elastase 3)
- PAG20 (pregnancy-associated glycoprotein 20)
- PAG4 (pregnancy-associated glycoprotein 4)
- HABP2 (hyaluronan binding protein 2)
- P05805
- PGC (progastricsin)
- CAPN7 (calpain 7)
- PRSS21 (serine protease 21)
- ADAM2 (ADAM metallopeptidase domain 2)
- PRSS42 (serine protease 42)
- PAG8 (pregnancy-associated glycoprotein 8)
- LAP3 (leucine aminopeptidase 3)
- ADAM15 (ADAM metallopeptidase domain 15)
- G5E6C5
- ADAMTS9 (ADAM metallopeptidase with thrombospondin type 1 motif 9)
- ADAM7 (ADAM metallopeptidase domain 7)
- RNPEP (arginyl aminopeptidase)
- LOC112447767 (disintegrin and metalloproteinase domain-containing protein 20-like)
- PAG5 (pregnancy-associated glycoprotein 5)
- PRSS56 (serine protease 56)
- CAPN13 (calpain 13)
- A0A3Q1LPJ9
- CPA3 (carboxypeptidase A3)
- ADAMTS5 (ADAM metallopeptidase with thrombospondin type 1 motif 5)
- ADAMTS4 (ADAM metallopeptidase with thrombospondin type 1 motif 4)
- PAG19 (pregnancy-associated glycoprotein 19)
- PRTN3 (proteinase 3)
- DDI1 (DNA damage inducible 1 homolog 1)
- LVRN (laeverin)
- PAG12 (pregnancy-associated glycoprotein 12)
- ADAM33 (ADAM metallopeptidase domain 33)
- PRSS33 (serine protease 33)
- ADAMTS12 (ADAM metallopeptidase with thrombospondin type 1 motif 12)
- TRHDE (thyrotropin releasing hormone degrading enzyme)
- CAPN5 (calpain 5)
- HTRA2 (HtrA serine peptidase 2)
- ADAMTS6 (ADAM metallopeptidase with thrombospondin type 1 motif 6)
- ADAMTS19 (ADAM metallopeptidase with thrombospondin type 1 motif 19)
- PAG3 (pregnancy-associated glycoprotein 3)
- NRDC (nardilysin convertase)
- MGC157408 (pregnancy-associated glycoprotein)
- ADAMTS14 (ADAM metallopeptidase with thrombospondin type 1 motif 14)
- NPEPPS (aminopeptidase puromycin sensitive)
- CELA2 (chymotrypsin like elastase 2)
- P00767
- CELA1 (chymotrypsin like elastase 1)
- LOC112442047
- LOC100847151
- CPB1 (carboxypeptidase B1)
- ADAMTS16 (ADAM metallopeptidase with thrombospondin type 1 motif 16)
- ADAMTS8 (ADAM metallopeptidase with thrombospondin type 1 motif 8)
- LOC529047
- CTRC (chymotrypsin C)
- G5E622
- ADAMTS10 (ADAM metallopeptidase with thrombospondin type 1 motif 10)
- DNPEP (aspartyl aminopeptidase)
- PROC (protein C, inactivator of coagulation factors Va and VIIIa)
- CPA1 (carboxypeptidase A1)
- CPA5 (carboxypeptidase A5)
- PAG11 (pregnancy-associated glycoprotein 11)
- PGA5 (pepsinogen 5, group I (pepsinogen A))
- ADAMTS20 (ADAM metallopeptidase with thrombospondin type 1 motif 20)
- FAP (fibroblast activation protein alpha)
- DPP4 (dipeptidyl peptidase 4)
- HTRA4 (HtrA serine peptidase 4)
- DPP8 (dipeptidyl peptidase 8)
- ADAM18 (ADAM metallopeptidase domain 18)
- LOC112442048
- HTRA3 (HtrA serine peptidase 3)
- ADAMTS2 (ADAM metallopeptidase with thrombospondin type 1 motif 2)
- ADAMTS3 (ADAM metallopeptidase with thrombospondin type 1 motif 3)
- F10 (coagulation factor X)
- LOC281964 (pregnancy-associated glycoprotein 1)
- PRSS38 (serine protease 38)
- LOC527795 (protease, serine, 47-like)
- ADAM3A
- NAPSA (napsin A aspartic peptidase)
- LOC112445787 (disintegrin and metalloproteinase domain-containing protein 1a-like)
- IDE (insulin degrading enzyme)
- PROZ (protein Z, vitamin K dependent plasma glycoprotein)
- ADAM28 (ADAM metallopeptidase domain 28)
- PAG14 (pregnancy-associated glycoprotein 14)
- HTRA1 (HtrA serine peptidase 1)
- G3X7I3
- PRSS45 (serine protease 45)
- CAPN12 (calpain 12)
- LOC101910148 (disintegrin and metalloproteinase domain-containing protein 1a)
- ADAMTS15 (ADAM metallopeptidase with thrombospondin type 1 motif 15)
- CPA4 (carboxypeptidase A4)
- CYM (chymosin)
- PLG (plasminogen)
- F1MSR1
- G3N087
- PAG10 (pregnancy-associated glycoprotein 10)
- CPA6 (carboxypeptidase A6)
- P00766
- ERAP2 (endoplasmic reticulum aminopeptidase 2)

Genes annotated directly: involved in, IEA (310):
CPZ TMPRSS11E ADAM10 METAP2 PGPEP1L ADGB ASPRV1 PAG9 PSMD8 GZMB LOC786948 IMMP2L PRCP CAPN14 A0A3Q1MS79 CTSZ TMPRSS6 MMP8 CFLAR ZMPSTE24 TMPRSS9 TMPRSS7 VASH1 PRSS22 METAP1D
CAPN15 TMPRSS11F PLAU ENPEP A0A3Q1MEU3 ACR TMPRSS11A ADAMTS1 ADAM17 PCSK5 MMP16 MEP1B DPP7 PCSK1 MMP15 TASP1 CPVL MMP23 IMMP1L APH1A CORIN LOC786126 F12 ERMP1 CTSV
A0A3Q1MCJ8 KLKB1 REN SCRN2 CTSF MMP17 COLEC11 ADAMTS17 PRSS12 TMPRSS3 ST14 CAPN11 LOC509956 TMPRSS2 MMP28 THOP1 PAG7 TMPRSS11C PEPD LOC112441463 PRSS16 SENP5 MMP19 LOC788394 SCRN1
C1R ATG4D TMPRSS11D PMPCA PAG15 LOC505326 DPEP3 GZMM ADAMTS7 VASH2 MBL2 XPNPEP1 ADAMTS13 HPN TLL1 A0A3Q1M7H9 LOC521902 CPM BACE2 NPEPL1 E1B9E7 OMA1 CTSL ESPL1 PRSS48
CPXM1 CFI LOC508858 CFD LMLN MBTPS1 CTRB1 LOC782385 CTSO TPSB2 KLK10 NLN IHH SENP7 KLK8 NRIP3 PRSS57 PAG18 GZMO C1RL AMZ1 PRSS61 HGF APH1B MEP1A
AGBL3 TMPRSS13 KLK1 PITRM1 SENP8 ASTL SENP3 LONP1 GZMA TYSND1 F7 FURIN TMPRSS4 KLK5 PRSS36 CTSK CTSS MASP2 PRSS8 MMP2 ADAM32 PAG21 MBTPS2 DPEP2 A0AAA9S380
SCRN3 KLK4 OVCH2 KLK15 AMZ2 DPP6 PRSS27 PAG6 KEL AZU1 PRSS54 LOC505658 ACE PRSS53 AGBL1 ADAM23 ADAM9 OVCH1 PMPCB PRSS44 TMPRSS5 SCPEP1 TRABD2B CASP1 CTSB
UQCRC2 AGBL2 PAMR1 KLK6 A0A1R3UGP4 DPP9 PGPEP1 CMA1B PRSS23 CASP16 EML3 PREPL AGBL5 DDI2 YME1L1 PHEX CASP14 PRSS2 MMP12 LNPEP MMP27 DPP3 DPEP1 CMA1A ELANE
C2 LOC112447768 SENP6 HGFAC CLPX MMP14 CTSW KLK12 LOC100125946 AGTPBP1 CPN1 PRSS37 TMPRSS12 GZMK TMPRSS11G MMEL1 ACE3 A0ABI0NQP1 MMP20 MASP1 LOC101902149 LOC617313 CASP7 CTSC DHH
PREP CPD TINAG MIPEP CASP9 PRSS50 CASP4 MMP1 CASP6 CAPN10 PAG17 ADAM1C CASP2 MMP11 METAP1 ECE2 SHH PCSK6 KLK9 MALT1 MMP13 ACE2 LTA4H PRSS58 TMPRSS11BNL
SENP1 A0AAA9SLW0 PIGK AFG3L1 AEBP1 ADAM19 A0AAA9TWN4 LONP2 ATG4B KLK13 ANPEP CASP8 CTSA C1S BLMH PRSS41 ADAM11 ADAM22 MMP25 LOC112443497 CTRA SENP2 PAG16 MGC157405 TMPRSS15
ADAM8 CPXM2 CFB BMP1 KLK14 TPP2 XPNPEP3 ADAM20 KLK7 ECEL1 RBP3 PRSS55 F11 APEH ATG4A TINAGL1 CPE ADAM21 MMP3 CTRB2 PRSS59 SPG7 ADAM12 PM20D2 LOC515736
MST1 PRSS46 DPP10 CLPP TLL2 MMP7 MMP24 PCSK7 PCSK4 CAPN8

Genes annotated directly: involved in, IEA; ISS (9):
- MME (membrane metalloendopeptidase)
- LGMN (legumain)
- CTSH (cathepsin H)
- ECE1 (endothelin converting enzyme 1)
- MMP9 (matrix metallopeptidase 9)
- F9 (coagulation factor IX)
- BACE1 (beta-secretase 1)
- AFG3L2 (AFG3 like matrix AAA peptidase subunit 2)
- PCSK2 (proprotein convertase subtilisin/kexin type 2)

Genes annotated directly: involved in, IEA; ISS; IBA (4):
CAPN1, CAPN2, CAPN3, Q29463

Genes annotated directly: involved in, IBA (5):
CNDP1, CNDP2, NRIP2, PRRG1, PRRG4

Shown not to apply (1):
- CAPN6 (calpain 6): involved in, IBA

Further genes annotated to more specific terms (39):
- STOML2 (stomatin like 2)
- SPPL3 (signal peptide peptidase like 3)
- APOH (apolipoprotein H)
- FGG (fibrinogen gamma chain)
- PGK1 (phosphoglycerate kinase 1)
- F3 (coagulation factor III, tissue factor)
- PSEN1 (presenilin 1)
- MYRF (myelin regulatory factor)
- HP (haptoglobin)
- NLRP1 (NLR family pyrin domain containing 1)
- SPPL2B (signal peptide peptidase like 2B)
- HM13 (histocompatibility minor 13)
- RHBDD1 (rhomboid domain containing 1)
- PSEN2 (presenilin 2)
- SLC30A8 (solute carrier family 30 member 8)
- SCG5 (secretogranin V)
- PARL (presenilin associated rhomboid like)
- P4HB (prolyl 4-hydroxylase subunit beta)
- SPPL2C (signal peptide peptidase like 2C)
- YIPF5 (Yip1 domain family member 5)
- SDE2 (SDE2 telomere maintenance homolog)
- MYH9 (myosin heavy chain 9)
- TGFB1 (transforming growth factor beta 1)
- RBMXL2 (RBMX like 2)
- PISD (phosphatidylserine decarboxylase)
- SEC11C (SEC11 homolog C, signal peptidase complex subunit)
- PCSK1N (proprotein convertase subtilisin/kexin type 1 inhibitor)
- SPCS2 (signal peptidase complex subunit 2)
- VSIR (V-set immunoregulatory receptor)
- PLAUR (plasminogen activator, urokinase receptor)
- DAG1 (dystroglycan 1)
- RCE1 (Ras converting CAAX endopeptidase 1)
- MYRFL (myelin regulatory factor like)
- NCSTN (nicastrin)
- SPPL2A (signal peptide peptidase like 2A)
- OGT (O-linked N-acetylglucosamine (GlcNAc) transferase)
- ATP23 (ATP23 metallopeptidase and ATP synthase assembly factor homolog)
- BTRC (beta-transducin repeat containing E3 ubiquitin protein ligase)
- CSTL1 (cystatin like 1)
